Disease: Experimental Neoplasms
Species: Homo sapiens
Database: Rat Genome Database disease ontology annotations
Description: Experimentally induced new abnormal growth of TISSUES in animals to provide models for studying human neoplasms.
Identifier: DOID:9002170
Synonyms: Experimental Neoplasm
Parent terms: is a disease of cellular proliferation; is a Animal Disease Models
Child terms with annotated genes: Ehrlich tumor carcinoma (3); Experimental Liver Neoplasms (166); Carcinoma, Lewis Lung (11); Experimental Melanoma (23); Experimental Leukemia (9); Experimental Mammary Neoplasms (292); Experimental Sarcoma (9)
Further genes annotated only to more specific terms: 433
Evidence codes: EXP inferred from experiment; IMP mutant phenotype; ISO sequence orthology

Genes annotated directly (98):
- CCR5 (C-C motif chemokine receptor 5): EXP from CTD PMID:35072892
- AXL (AXL receptor tyrosine kinase): EXP from CTD PMID:26206560
- HRH2 (histamine receptor H2): EXP from CTD PMID:6224980
- TNFSF10 (TNF superfamily member 10): EXP from CTD PMID:17767197
- MIR497 (microRNA 497): EXP from CTD PMID:35066776
- MIR506 (microRNA 506): EXP from CTD PMID:21726609
- ENO2 (enolase 2): EXP from CTD PMID:22613180
- LECT2 (leukocyte cell derived chemotaxin 2): EXP from CTD PMID:30453282
- BSG (basigin (Ok blood group)): EXP from CTD PMID:21165561
- HIF1A (hypoxia inducible factor 1 subunit alpha): EXP from CTD PMID:28574600
- MAPK7 (mitogen-activated protein kinase 7): EXP from CTD PMID:29507229
- LINC01089 (long independently transcribed non-coding RNA 1089): EXP from CTD PMID:34561789
- MIR143 (microRNA 143): EXP from CTD PMID:28736328
- POU5F1 (POU class 5 homeobox 1): EXP from CTD PMID:35506701
- MIR379 (microRNA 379): EXP from CTD PMID:28030816
- NRAS (NRAS proto-oncogene, GTPase): EXP from CTD PMID:9205081
- GREP1 (glycine rich extracellular protein 1): EXP from CTD PMID:34652879
- MIR654 (microRNA 654): EXP from CTD PMID:28030816
- CDK4 (cyclin dependent kinase 4): EXP from CTD PMID:20932960
- HRAS (HRas proto-oncogene, GTPase): EXP from CTD PMID:11552296
- MIR770 (microRNA 770): EXP from CTD PMID:28030816
- MIR376A1 (microRNA 376a-1): ISO from CTD PMID:28030816
- USP39 (ubiquitin specific peptidase 39): EXP from CTD PMID:34822033
- CTCF (CCCTC-binding factor): IMP PMID:21896759
- MYCN (MYCN proto-oncogene, bHLH transcription factor): EXP from CTD PMID:37246217
- MIR485 (microRNA 485): EXP from CTD PMID:28030816
- PIP5K1A (phosphatidylinositol-4-phosphate 5-kinase type 1 alpha): EXP from CTD PMID:34755307
- CDH1 (cadherin 1): EXP from CTD PMID:27224422
- ERGIC3 (ERGIC and golgi 3): EXP from CTD PMID:27588471
- POLR1H (RNA polymerase I subunit H): EXP from CTD PMID:16609701
- AOC4P (amine oxidase copper containing 4, pseudogene): EXP from CTD PMID:32325081
- LINC00115 (long independently transcribed non-coding RNA 115): EXP from CTD PMID:34643030
- MIR487B (microRNA 487b): EXP from CTD PMID:28030816
- RICTOR (RPTOR independent companion of MTOR complex 2): disease progression, ISO PMID:24244675
- MIR337 (microRNA 337): EXP from CTD PMID:28030816
- MIR370 (microRNA 370): EXP from CTD PMID:28030816
- KRAS (KRas proto-oncogene, GTPase): EXP from CTD PMID:10813127
- DDR1 (discoidin domain receptor tyrosine kinase 1): treatment, IMP PMID:26719540
- SPP1 (secreted phosphoprotein 1): EXP from CTD PMID:21852811
- ERBB2 (erb-b2 receptor tyrosine kinase 2): EXP from CTD PMID:14612517
- VEGFA (vascular endothelial growth factor A): EXP from CTD PMID:20376344
- SPARC (secreted protein acidic and cysteine rich): EXP from CTD PMID:20164124
- STIM1 (stromal interaction molecule 1): EXP from CTD PMID:27863410
- MIR376B (microRNA 376b): EXP from CTD PMID:28030816
- RB1 (RB transcriptional corepressor 1): EXP from CTD PMID:27137931
- KIF11 (kinesin family member 11): EXP from CTD PMID:17974955
- HGF (hepatocyte growth factor): EXP from CTD PMID:21273587
- MIR495 (microRNA 495): EXP from CTD PMID:28030816
- TP53 (tumor protein p53): ISO from CTD PMID:12756225
- ITGAV (integrin subunit alpha V): treatment, IMP PMID:20841470
- BCR (BCR activator of RhoGEF and GTPase): EXP from CTD PMID:19878872
- HDAC6 (histone deacetylase 6): EXP from CTD PMID:34524571
- PUF60 (poly(U) binding splicing factor 60): EXP from CTD PMID:21435101
- LDHA (lactate dehydrogenase A): ISO PMID:11085542
- ESRRA (estrogen related receptor alpha): EXP from CTD PMID:34524571
- CTNNB1 (catenin beta 1): EXP from CTD PMID:35066776
- ISG15 (ISG15 ubiquitin like modifier): EXP from CTD PMID:35506701
- MIR431 (microRNA 431): EXP from CTD PMID:28030816
- IFNB1 (interferon beta 1): EXP from CTD PMID:2297754
- MIR323A (microRNA 323a): ISO from CTD PMID:28030816
- RELA (RELA proto-oncogene, NF-kB subunit): EXP from CTD PMID:20932960
- MIR758 (microRNA 758): EXP from CTD PMID:28030816
- MIR382 (microRNA 382): EXP from CTD PMID:28030816
- LINC00852 (long independently transcribed non-coding RNA 852): EXP from CTD PMID:35088190
- ARL6IP5 (ARF like GTPase 6 interacting protein 5): EXP from CTD PMID:29545876
- MIR433 (microRNA 433): EXP from CTD PMID:28030816
- TRIM47 (tripartite motif containing 47): EXP from CTD PMID:31981573
- TNF (tumor necrosis factor): EXP from CTD PMID:12627504
- PRL (prolactin): treatment, ISO PMID:26983879
- ABL1 (ABL proto-oncogene 1, non-receptor tyrosine kinase): EXP from CTD PMID:19878872
- IFNG (interferon gamma): EXP from CTD PMID:15711825
- NQO1 (NAD(P)H quinone dehydrogenase 1): EXP from CTD PMID:21034357
- STAT3 (signal transducer and activator of transcription 3): EXP from CTD PMID:29507229
- MIR34B (microRNA 34b): EXP from CTD PMID:22113133
- PCNA (proliferating cell nuclear antigen): EXP from CTD PMID:20932960
- IGF2BP1 (insulin like growth factor 2 mRNA binding protein 1): EXP from CTD PMID:37246217
- MIR300 (microRNA 300): EXP from CTD PMID:28030816
- ARNT (aryl hydrocarbon receptor nuclear translocator): EXP from CTD PMID:9496914
- CCND1 (cyclin D1): EXP from CTD PMID:20932960
- PAK1 (p21 (RAC1) activated kinase 1): EXP from CTD PMID:35066776
- URI1 (URI1 prefoldin like chaperone): EXP from CTD PMID:21397856
- TOB1 (transducer of ERBB2, 1): EXP from CTD PMID:12756225
- MIR369 (microRNA 369): EXP from CTD PMID:28030816
- TXN (thioredoxin): EXP from CTD PMID:28574600
- RASAL2 (RAS protein activator like 2): EXP from CTD PMID:34826200
- MIR381 (microRNA 381): EXP from CTD PMID:28030816
- PCDH1 (protocadherin 1): treatment, IMP PMID:39047401
- IL12A (interleukin 12A): EXP from CTD PMID:17332360
- IL2 (interleukin 2): EXP from CTD PMID:1949363
- F2R (coagulation factor II thrombin receptor): EXP from CTD PMID:17374729
- MIR1193 (microRNA 1193): EXP from CTD PMID:28030816
- IL12B (interleukin 12B): EXP from CTD PMID:17332360
- BRAF (B-Raf proto-oncogene, serine/threonine kinase): EXP from CTD PMID:28030816
- AHR (aryl hydrocarbon receptor): EXP from CTD PMID:9496914
- MAPK15 (mitogen-activated protein kinase 15): EXP from CTD PMID:36425765
- TP63 (tumor protein p63): ISO from CTD PMID:25739959
- PRNP (prion protein (Kanno blood group)): EXP from CTD PMID:21265952
- PARG (poly(ADP-ribose) glycohydrolase): EXP from CTD PMID:33044785
